Leishmania braziliensis: curated Gene Ontology annotations
Source: UniProt-GOA
Evidence codes: IMP mutant phenotype; ISS sequence or structural similarity

7-methylguanosine mRNA capping (biological process, GO:0006370)
- LbrM35_V2.7020 (Cap-specific mRNA (nucleoside-2'-O-)-methyltransferase 1): involved in, ISS

mRNA modification (biological process, GO:0016556)
- LbrM35_V2.7020: involved in, ISS

mRNA processing (biological process, GO:0006397)
- LbrM35_V2.7020: involved in, ISS

regulatory ncRNA-mediated gene silencing (biological process, GO:0031047)
- AGO1 (Protein argonaute 1): involved in, IMP PMID:21060810; involved in, IMP PMID:23217017

RNA binding (molecular function, GO:0003723)
- AGO1: enables, IMP PMID:23217017

methyltransferase cap1 activity (molecular function, GO:0004483)
- LbrM35_V2.7020: enables, ISS

thymine dioxygenase activity (molecular function, GO:0050341)
- JBP2 (Thymine dioxygenase JBP2): enables, ISS
- JBP1 (Thymine dioxygenase JBP1): enables, ISS

cytoplasm (cellular component, GO:0005737)
- LBRM_05_0060 (Major vault protein): located in, ISS
- LbrM07_V2.0230 (Anamorsin homolog): located in, ISS

mitochondrial intermembrane space (cellular component, GO:0005758)
- LbrM07_V2.0230: located in, ISS

nucleus (cellular component, GO:0005634)
- LBRM_05_0060: located in, ISS
- LbrM35_V2.7020: located in, ISS
- JBP2: located in, ISS
- JBP1: located in, ISS
